Derl2
Mus musculus, miEAA, NPInter mature

microRNAs (12):
mmu-miR-1192, mmu-miR-101a-3p, mmu-miR-221-3p, mmu-miR-28a-3p, mmu-miR-101b-3p, mmu-miR-16-1-3p, mmu-miR-708-3p, mmu-miR-18a-3p, mmu-miR-677-5p, mmu-miR-340-3p, mmu-miR-338-3p, mmu-miR-27b-3p
